# alpha-tubulin acetylation (GO:0071929)

Organism: Mus musculus
Source: miEAA, GO Annotations indirect mature

microRNAs (32):
mmu-miR-210-3p, mmu-miR-466k, mmu-miR-126a-5p, mmu-miR-10b-5p, mmu-miR-125b-5p, mmu-miR-504-5p, mmu-miR-466l-5p, mmu-miR-290a-5p, mmu-miR-466i-5p, mmu-miR-466m-5p, mmu-miR-1912-3p, mmu-miR-17-5p, mmu-miR-3090-3p, mmu-miR-292a-5p, mmu-miR-466h-5p, mmu-miR-669m-5p, mmu-miR-466n-5p, mmu-miR-669o-3p, mmu-miR-669a-3p, mmu-miR-410-3p, mmu-miR-425-5p, mmu-miR-339-5p, mmu-miR-344d-3p, mmu-miR-344e-3p, mmu-miR-124-3p,
mmu-miR-324-5p, mmu-miR-466d-5p, mmu-miR-10a-5p, mmu-miR-1955-5p, mmu-miR-326-3p, mmu-miR-669a-3-3p, mmu-miR-466j
